microRNA set: ACUGGCC
Species: Mus musculus
Database: miEAA, miRBase Seed family mature

microRNAs (2):
- mmu-miR-193a-3p
- mmu-miR-193b-3p
